Organism: Homo sapiens
Source: Harmonizome dataset COMPARTMENTS Text-mining Protein Localization Evidence Scores
Set type: cellular component
Association: protein-cellular component associations from automated text-mining of biomedical literature
Measurement: association by text-mining

Genes (79):
MBP, MAG, PMP22, MPZ, PLP1, CNP, MAL, GAL3ST1, EPB41L2, CNTNAP1, MOG, OPALIN, QKI, GJB1, KCNA2, ELOVL7, GJC2, PLLP, CADM3, MARCHF7, NTN3, NFASC, OLIG1, ABCA2, POU3F1,
SOX10, NRG1, CADM4, PRX, B3GAT1, SGCZ, DACT2, OMG, KCNA1, RANGRF, CLDN11, KCNAB2, RTN4, UGT8, CD9, CLDN19, NDRG1, SCN8A, FYN, GALC, ITGAD, FA2H, NTN1, DHH, CTNND1,
GLDN, CDH1, STAP2, RTN4R, DAG1, KCNA6, CNTN6, NRCAM, EMP1, HNRNPA2B1, HNRNPF, ANK3, JAM3, SIRT2, SPTBN4, NF2, NT5E, CADM1, MARVELD2, CA2, NGFR, ITPR2, CD200, NKX2-2, SDC3,
LIM2, EPB41, EGR2, A4GALT

Gene list: compact myelin
The portion of the myelin sheath in which layers of cell membrane are tightly juxtaposed, completely excluding cytoplasm. The juxtaposed cytoplasmic surfaces form the major dense line, while the juxtaposed extracellular surfaces form the interperiod line visible in electron micrographs. (Gene Ontology, GO_0043218)
